# Epidermolysis Bullosa

Organism: Homo sapiens
Source: Harmonizome dataset DisGeNET Gene-Disease Associations
Set type: disease
Association: gene-disease associations curated from genetic association studies
Measurement: genetic association by data aggregation from genome-wide association and other genetic association studies

Genes (13):
LAMC2 ITGB4 COL17A1 KLHL24 LAMB3 KRT14 ITGA3 COL7A1 PLEC DST LAMA3 KRT5 EXPH5

Link: https://www.disgenet.org/browser/0/1/0/C1832926
